Disease: Granulomatous disorder
Species: Homo sapiens
Database: DisGeNET, all sources
UMLS: C0740451
Class: Disease or Syndrome

Score below 0.1, mostly text-mined (26):
NOD2, TNF, HLA-DPB1, IFNG, IL2, PPARG, VDR, CYP27B1, FOLH1, GATA2, HLA-C, HLA-DRB1, IL2RG, LTA, PTH, RAG1, TGFB1, TSC2, TWIST1, EOS, CDR3, STAB1, TNFRSF13B, BTNL2, MIR33A,
WG
